Organism: Homo sapiens
Source: Enrichr library BioPlex 2017
Set type: proteins that physically interact with the named protein or belong to its complex
Resource: http://bioplex.hms.harvard.edu/

Genes (28):
- BEND7 (BEN domain containing 7)
- CDK2AP1 (cyclin dependent kinase 2 associated protein 1)
- CHD3 (chromodomain helicase DNA binding protein 3)
- CHD4 (chromodomain helicase DNA binding protein 4)
- CHD5 (chromodomain helicase DNA binding protein 5)
- GATAD2A (GATA zinc finger domain containing 2A)
- GATAD2B (GATA zinc finger domain containing 2B)
- HDAC1 (histone deacetylase 1)
- HDAC2 (histone deacetylase 2)
- KLHL40 (kelch like family member 40)
- MBD2 (methyl-CpG binding domain protein 2)
- MBD3 (methyl-CpG binding domain protein 3)
- MBD3L1 (methyl-CpG binding domain protein 3 like 1)
- MTA1 (metastasis associated 1)
- MTA2 (metastasis associated 1 family member 2)
- MTA3 (metastasis associated 1 family member 3)
- MTCL2 (microtubule crosslinking factor 2)
- NPAT (nuclear protein, coactivator of histone transcription)
- P3H2 (prolyl 3-hydroxylase 2)
- PPP2R1B (protein phosphatase 2 scaffold subunit Abeta)
- RBBP4 (RB binding protein 4, chromatin remodeling factor)
- RBBP7 (RB binding protein 7, chromatin remodeling factor)
- SPECC1L (sperm antigen with calponin homology and coiled-coil domains 1 like)
- STX12 (syntaxin 12)
- TRIM27 (tripartite motif containing 27)
- ZBTB2 (zinc finger and BTB domain containing 2)
- ZNF423 (zinc finger protein 423)
- ZNF521 (zinc finger protein 521)

Gene set: ZNF219
